Organism: Homo sapiens
Source: Rat Genome Database disease ontology annotations
Evidence codes: EXP inferred from experiment

Genes annotated directly (3):
- MT-CO1 (mitochondrially encoded cytochrome c oxidase I): EXP from CTD
- MT-RNR1 (mitochondrially encoded 12S RNA): EXP from CTD
- MT-TS1 (mitochondrially encoded tRNA serine 1 (UCN)): EXP from CTD

Disease: autosomal-mitochondrial sensorineural deafness
A sensorineural hearing loss characterized by progressive, severe to profound deafness that has material basis in digenic inheritance of mutations in the mitochondrial gene MTRNR1 and an unidentified nuclear gene.
Identifier: DOID:0111752
Synonyms: Sensorineural Deafness, Autosomal-Mitochondrial Type
Parent terms: is a digenic disease; is a sensorineural hearing loss
